Disease: spermatogenic failure 93
Species: Rattus norvegicus
Database: Rat Genome Database disease ontology annotations
Description: A spermatogenic failure characterized by nonosbtructive azoospermia or multiple morphologic abnormalities of the sperm flagella and markedly reduced progressive sperm motility that has material basis in homozygous mutation in the STK33 gene on chromosome 11p15.4.
Identifier: DOID:0070592
Synonyms: SPGF93
Parent terms: is a autosomal recessive disease; is a spermatogenic failure
Evidence codes: ISO sequence orthology

Genes annotated directly (1):
- Stk33 (serine/threonine kinase 33): ISO from ClinVar; ISO from OMIM
